Organism: Homo sapiens
Source: GTRD 20.06
Method: at least one ChIP-seq meta-cluster of the factor in the promoter, -1000 to +100 bp from the transcription start site

Bound genes (25):
AC006960.3, AP000894.4, BTN3A1, EGFLAM-AS1, ELOVL3, ENSG00000227036, ENSG00000230021, ENSG00000244649, ENSG00000263963, EPB41L5, ESRRA, GALM, HNRNPU, LIF, MT-ND6, MT-TE, MT-TT, MTCO3P12, MTND5P11, MYO1B, PDCD6IP, RASL11A, TTC39C, TTC39C-AS1, YES1

Factor: ZNF214 (zinc finger protein 214)
